Potassium Flux Regulation
Homo sapiens, Enrichr library Elsevier Pathway Collection

Set type: genes taking part in a curated pathway
Resource: http://www.transgene.ru/disease-pathways/

Genes (50):
ABCC8, ABCC9, ADRA2A, BRAF, CHRNA3, CHRNB4, CNR1, DRD1, DRD2, DRD4, GABBR1, GABBR2, GNAI1, GNAI2, GNAI3, GNAQ, GNAS, GRM1, GRM5, HRH1, HRH2, HTR3A, HTR4, HTR6, HTR7,
ITPR1, KCNA1, KCNA5, KCNC2, KCND2, KCNH2, KCNJ1, KCNJ11, KCNJ14, KCNJ3, KCNJ5, KCNJ6, KCNJ9, KCNK3, KCNN4, MAP2K2, MAPK1, OPRD1, OPRL1, OPRM1, PDPK1, PLCB3, PLCG1, RAP1A, SRC
